Organism: Homo sapiens
Source: Probes & Drugs

Targets (8):
- CHRM1 (cholinergic receptor muscarinic 1): inhibitor; drug target
- CHRM2 (cholinergic receptor muscarinic 2): antagonist; biochemical pActivity 9.1; cellular pActivity 9.05
- CHRM3 (cholinergic receptor muscarinic 3): antagonist; biochemical pActivity 9.7; cellular pActivity 9.6; drug target
- CHRM4 (cholinergic receptor muscarinic 4): antagonist; biochemical pActivity 9.55; cellular pActivity 9.8
- CHRM5 (cholinergic receptor muscarinic 5): antagonist; biochemical pActivity 9.4; cellular pActivity 9.7
- HRH1 (histamine receptor H1): biochemical pActivity 4.96
- HTR2B (5-hydroxytryptamine receptor 2B): biochemical pActivity 5.39
- KCNH2 (potassium voltage-gated channel subfamily H member 2): biochemical pActivity 5.43

Compound: Glycopyrronium
